Organism: Dictyostelium discoideum
Source: Gene Ontology annotations
Aspect: biological process
Evidence codes: IBA biological aspect of ancestor; IEA electronic annotation

Genes annotated directly (4):
- ctu1 (ATP-binding domain-containing protein 3): involved in, IBA
- ctu2 (cytosolic thiouridylase subunit 2): involved in, IBA
- DDB_G0291816 (hypothetical protein): involved in, IBA
- mocs3 (molybdenum cofactor synthesis 3): involved in, IEA

Further genes annotated to more specific terms (1):
- trmu (tRNA -methyltransferase)

GO term: tRNA wobble position uridine thiolation
The process in which a uridine residue at position 34 in the anticodon of a tRNA is post-transcriptionally thiolated at the C2 position. This process involves transfer of a sulfur from L-cysteine to position C2 by several steps.
Identifier: GO:0002143
Synonyms: tRNA wobble uridine thiolation; wobble position s2U biosynthesis
Parent terms: is a tRNA wobble uridine modification; is a tRNA thio-modification
Child terms with annotated genes: mitochondrial tRNA wobble position uridine thiolation (1)
